Limb tremor
Homo sapiens, Human Phenotype Ontology gene annotations

Identifier: HP:0200085
Synonyms: Involuntary shaking of limb
Parent terms: is a Tremor by anatomical site
Child terms with annotated genes: Upper limb postural tremor (12)

Genes with this phenotype in their diseases (13):
- ANO3 (anoctamin 3): dystonia 24 (OMIM:615034, 7/8)
- CDC42BPB (CDC42 binding protein kinase beta): Chilton-Okur-Chung neurodevelopmental syndrome (OMIM:619841, 2/14)
- CIZ1 (CDKN1A interacting zinc finger protein 1): Adult-onset cervical dystonia, DYT23 type (ORPHA:420492, frequent)
- CLN5 (CLN5 lysosomal BMP synthase): neuronal ceroid lipofuscinosis 5 (OMIM:256731, 2/2)
- DDC (dopa decarboxylase): aromatic L-amino acid decarboxylase deficiency (OMIM:608643, 7/11)
- GRIA3 (glutamate ionotropic receptor AMPA type subunit 3): syndromic X-linked intellectual disability 94 (OMIM:300699, 1/1)
- ITPA (inosine triphosphatase): developmental and epileptic encephalopathy, 35 (OMIM:616647)
- PEX16 (peroxisomal biogenesis factor 16): peroxisome biogenesis disorder 8B (OMIM:614877, 1/4)
- PGAP1 (post-GPI attachment to proteins inositol deacylase 1): Autosomal recessive spastic paraplegia type 67 (ORPHA:401820, frequent)
- RAB3A (RAB3A, member RAS oncogene family): Spinocerebellar ataxia 52 (OMIM:621535, 1/3)
- SLC12A6 (solute carrier family 12 member 6): agenesis of the corpus callosum with peripheral neuropathy (OMIM:218000)
- UBE3A (ubiquitin protein ligase E3A): Angelman syndrome (OMIM:105830)
- UNC13A (unc-13 homolog A): neurodevelopmental disorder with speech delay, movement abnormalities, and seizures (OMIM:621456, 1/1)

Further genes annotated to more specific terms (11):
CACNA1G, CARS2, COL6A3, COX18, ITPR1, LMNB1, MPZ, PLA2G6, PMP22, TSPOAP1, TUBB4A
